Nasopalpebral Lipoma Coloboma Syndrome
Homo sapiens, Rat Genome Database disease ontology annotations

Identifier: DOID:9005806
Synonyms: Palpebral coloboma lipoma Syndrome
Parent terms: is a coloboma; is a eyelid benign neoplasm; is a syndrome; is a lipoma; is a Multiple Abnormalities
Evidence codes: IAGP association of genotype and phenotype

Genes annotated directly (1):
- ZDBF2 (zinc finger DBF-type containing 2): IAGP from ClinVar PMID:27139419
